Vibrio sp. 343: curated Gene Ontology annotations
Source: UniProt-GOA
Evidence codes: EXP inferred from experiment

site-specific DNA-methyltransferase (adenine-specific) activity (molecular function, GO:0009007)
- vspIM (Type II methyltransferase M.VspI): enables, EXP PMID:7607528
